Organism: Caenorhabditis elegans
Source: WormBase phenotype annotations

Genes whose perturbation gives this phenotype (11):
- mut-4: (allele) WB:WBVar00248794
- ZK1098.12 (DUF2975 domain-containing protein): (allele) WB:WBVar00239332
- mut-1: (allele) WB:WBVar00143972
- eif-2Balpha (Translation initiation factor eIF2B subunit alpha): (allele) WB:WBVar00239332
- mut-6: (allele) WB:WBVar00248796
- ZK1098.3 (uncharacterized protein): (allele) WB:WBVar00239332
- rde-3 (PAP-associated domain-containing protein): (allele) WB:WBVar00241365
- mut-7 (Exonuclease mut-7): (allele) WB:WBVar00239242; (allele) WB:WBVar00239331; (allele) WB:WBVar00239332
- mut-3: (allele) WB:WBVar00241364
- ZK1098.9 (uncharacterized protein): (allele) WB:WBVar00239332
- mut-5: (allele) WB:WBVar00248795

Phenotype: transposon mutator
Animals exhibit an increase in frequency of transposition events (DNA movement to different positions within the genome of a single cell) causing an accumulation of lesions within the genome, compared to control.
Identifier: WBPhenotype:0001222
Parent terms: is a spontaneous mutation rate increased
